Organism: Homo sapiens
Source: Human Phenotype Ontology gene annotations

Genes with this phenotype in their diseases (13):
- CDC45 (cell division cycle 45): Ear-patella-short stature syndrome (ORPHA:2554, very frequent)
- CDC6 (cell division cycle 6): Ear-patella-short stature syndrome (ORPHA:2554, very frequent)
- CDT1 (chromatin licensing and DNA replication factor 1): Ear-patella-short stature syndrome (ORPHA:2554, very frequent)
- COX7B (cytochrome c oxidase subunit 7B): Microphthalmia with linear skin defects syndrome (ORPHA:2556, frequent)
- FAM20C (FAM20C golgi associated secretory pathway kinase): Osteosclerotic bone dysplasia (ORPHA:1832, frequent)
- GMNN (geminin DNA replication inhibitor): Ear-patella-short stature syndrome (ORPHA:2554, very frequent)
- HCCS (holocytochrome c synthase): Microphthalmia with linear skin defects syndrome (ORPHA:2556, frequent)
- NDUFB11 (NADH:ubiquinone oxidoreductase subunit B11): Microphthalmia with linear skin defects syndrome (ORPHA:2556, frequent)
- ORC1 (origin recognition complex subunit 1): Ear-patella-short stature syndrome (ORPHA:2554, very frequent)
- ORC4 (origin recognition complex subunit 4): Ear-patella-short stature syndrome (ORPHA:2554, very frequent)
- ORC6 (origin recognition complex subunit 6): Ear-patella-short stature syndrome (ORPHA:2554, very frequent)
- OTX2 (orthodenticle homeobox 2): Agnathia-holoprosencephaly-situs inversus syndrome (ORPHA:990, very frequent)
- PRRX1 (paired related homeobox 1): agnathia-otocephaly complex (OMIM:202650, 3/3); Agnathia-holoprosencephaly-situs inversus syndrome (ORPHA:990, very frequent)

Phenotype: Mandibular aplasia
Absence of the mandible.
Identifier: HP:0009939
Synonyms: Absence of lower jaw; Absence of lower jaw bone; Absence of mandible; Absent mandible; Agenesis of the mandible; Aplasia of the lower jaw bone
Parent terms: is a Aplasia/Hypoplasia of the mandible
